Relations of Homo sapiens ZBTB25 in MSigDB transcription factor motif sets, through Pathway Commons

ZBTB25 has its expression controlled by AHR; E2F1; E2F4; ITGAL; MYOD1; MYOG; RB1; REPIN1; RUNX1; STAT3; TFDP1.